microRNA set: GO0016891 endoribonuclease activity producing 5 phosphomonoesters
Species: Homo sapiens
Database: miEAA, miRWalk GO mature

microRNAs (6):
hsa-miR-335-5p, hsa-miR-15a-5p, hsa-let-7a-5p, hsa-miR-16-5p, hsa-miR-192-5p, hsa-miR-215-5p
